Organism: Homo sapiens
Source: Harmonizome dataset DisGeNET Gene-Phenotype Associations
Set type: phenotype
Association: gene-phenotype associations curated from genetic association studies
Measurement: genetic association by data aggregation from genome-wide association and other genetic association studies

Genes (22):
ALX4, CDH11, COLEC11, DPF2, ERMARD, FGD1, KCNK9, MAF, PGAP2, PGAP3, PIGL, PIGO, PIGV, PIGW, PIGY, PTPN11, SMARCA2, SMARCB1, SNX14, TBL1XR1, TMCO1, WDR35

Gene list: Broad Philtrum
Distance between the philtral ridges, measured just above the vermilion border, more than 2 standard deviations above the mean, or alternatively, an apparently increased distance between the ridges of the philtrum. (Human Phenotype Ontology, HP_0000289)
Link: https://www.disgenet.org/browser/0/1/0/C1854111
